microRNA set: DNA binding, bending (GO:0008301)
Species: Rattus norvegicus
Database: miEAA, GO Annotations indirect mature

microRNAs (2):
rno-let-7d-3p rno-miR-141-3p
